# increased mammary gland apoptosis

Organism: Mus musculus
Source: Mouse Genome Informatics, Mammalian Phenotype annotations of single-gene genotypes

increase in the number of any cells of a mammary gland undergoing programmed cell death

Genes whose perturbation gives this phenotype (9):
- Agap2 (ArfGAP with GTPase domain, ankyrin repeat and PH domain 2): Agap2<tm1.1Kye>/Agap2<tm1.1Kye> PMID:20075866
- Bhlha15 (basic helix-loop-helix family, member a15): Bhlha15<tm1Skz>/Bhlha15<tm1Skz> PMID:16645041
- Brca1 (breast cancer 1, early onset): Brca1<tm5.1Cxd>/Brca1<tm5.1Cxd> PMID:19996295
- Bsx (brain specific homeobox): Bsx<tm1Aoh>/Bsx<tm1Aoh> PMID:17485440; Bsx<tm2Aoh>/Bsx<tm2Aoh> PMID:17485440
- Ccne1 (cyclin E1): Ccne1<tm1Clur>/Ccne1<tm1Clur> PMID:18559482; Ccne1<tm1Jro>/Ccne1<tm1Jro> PMID:18559482
- Erbb3 (erb-b2 receptor tyrosine kinase 3): Erbb3<tm1.1(ERBB3)Mul>/Erbb3<tm1.1(ERBB3)Mul> PMID:22665265
- Foxa1 (forkhead box A1): Foxa1<tm1Gsc>/Foxa1<+> PMID:20501593
- Mrtfa (myocardin related transcription factor A): Mrtfa<tm1Swm>/Mrtfa<tm1Swm> PMID:16847333; Mrtfa<tm1Eno>/Mrtfa<tm1Eno> PMID:16847332
- Slc30a2 (solute carrier family 30 (zinc transporter), member 2): Slc30a2<tm1Kgna>/Slc30a2<tm1Kgna> PMID:25851903

Identifier: MP:0014126
Parent terms: is a abnormal mammary gland physiology
